# separase-securin complex

Organism: Saccharomyces cerevisiae S288C
Source: Gene Ontology annotations
Aspect: cellular component
Evidence codes: IPI physical interaction

A protein complex that includes separase (a protease which cleaves cohesin as part of chromosome separation) and securin, a protease inhibitor. Chromosome separation is inhibited until securin is degraded by the Anaphase Promoting Complex (APC).

Genes annotated directly (2):
- ESP1 (separase): part of, IPI PMID:28146474
- PDS1 (securin): part of, IPI PMID:28146474

Identifier: GO:1990520
Synonyms: Cut1-2 complex
Parent terms: is a endopeptidase complex
